Curated gene-disease associations, DisGeNET
Organism: Homo sapiens
Each line gives the genes, then the name.

LIPA -> Acid cholesteryl ester hydrolase deficiency, type 2
IGFALS -> Acid-Labile Subunit Deficiency
NFE2L2, SLC9A4 -> Acidosis
NF2 -> Acoustic Neuroma
IL2, IFNG, IFNA1 -> Acquired Immunodeficiency Syndrome
DRD2, ANKK1 -> Acquired Language Disorders
CPT2, ALDH5A1 -> Acquired Metabolic Diseases, Nervous System
AQP2, AVPR2, PRKCA -> Acquired Nephrogenic Diabetes Insipidus
HINT1 -> Acquired Neuromyotonia
EPO, SCP2, PNPLA6 -> Acquired Polyneuropathy
SERPING1, KNG1 -> Acquired angioedema
EIF4A3 -> Acquired clubfoot
LMNB2 -> Acquired partial lipodystrophy
TERT -> Acral Lentiginous Malignant Melanoma
COL7A1 -> Acral dystrophic epidermolysis bullosa
TGM1 -> Acral self-healing collodion baby
ZMPSTE24 -> Acro-Osteolysis
GLI3, SUFU, KIF7 -> Acrocallosal syndrome, Schinzel type
IHH -> Acrocapitofemoral Dysplasia
MYO5A, RAB27A -> Acrocephalopolydactylous Dysplasia
MEGF8, RAB23 -> Acrocephalopolysyndactyly type 2
FGFR2, TWIST1 -> Acrocephalosyndactylia
SLC39A4, ITPR3, PSMB9 -> Acrodermatitis
IL36RN, AP1S3 -> Acrodermatitis continua of Hallopeau
SLC39A4 -> Acrodermatitis enteropathica
PDE4D, PRKAR1A -> Acrodysostosis
POLR1A -> Acrofacial Dysostosis
SF3B4 -> Acrofacial dysostosis Rodriguez type
COL3A1 -> Acrogeria
COL3A1 -> Acrogeria, gottron type
ATP2A2 -> Acrokeratosis Verruciformis of Hopf
ABCC9 -> Acromegaloid facial appearance syndrome
ZSWIM6 -> Acromelic frontonasal dysplasia
GDF5, BMPR1B, DMP1 -> Acromesomelic dysplasia Hunter-Thompson type
NOTCH2 -> Acroosteolysis dominant type
IHH -> Acropectorovertebral Dysplasia, F-Form
GNAS, ARMC5, GCGR -> Acth-Independent Macronodular Adrenal Hyperplasia
ACTA1 -> Actin-Accumulation Myopathy
MVK -> Actinic porokeratosis
PROS1, TFPI -> Activated Protein C Resistance
